# alpha-1,6-mannosyltransferase activity

Organism: Xenopus tropicalis
Source: Gene Ontology annotations
Aspect: molecular function
Evidence codes: IBA biological aspect of ancestor; IEA electronic annotation

Catalysis of the transfer of a mannose residue to an oligosaccharide, forming an alpha-(1->6) linkage.

Genes annotated directly (2):
- pigv (phosphatidylinositol glycan anchor biosynthesis class V): enables, IEA
- alg12 (ALG12, alpha-1,6-mannosyltransferase): enables, IBA

Further genes annotated to more specific terms (1):
- alg2 (ALG2, alpha-1,3/1,6-mannosyltransferase)

Identifier: GO:0000009
Synonyms: 1,6-alpha-mannosyltransferase activity
Parent terms: is a mannosyltransferase activity
Child terms with annotated genes: dol-P-Man:Man(7)GlcNAc(2)-PP-Dol alpha-1,6-mannosyltransferase activity (1); GDP-Man:Man(2)GlcNAc(2)-PP-Dol alpha-1,6-mannosyltransferase activity (1)
